Organism: Caenorhabditis elegans
Source: Alliance of Genome Resources disease annotations
Evidence codes: IEA electronic annotation

Associated genes (2):
- bli-3 (Dual oxidase 1): implicated via orthology, IEA based on DUOX2 (Hsa)
- duox-2 (NAD(P)H oxidase (H2O2-forming)): implicated via orthology, IEA based on DUOX2 (Hsa)

Disease: thyroid dyshormonogenesis 6
A familial thyroid dyshormonogenesis that has material basis in homozygous or compound heterozygous mutation in DUOX2 on chromosome 15q21.1.
Identifier: DOID:0112189
Synonyms: congenital hypothyroidism due to dyshormonogenesis 6; DUOX2-RELATED CONDITION; DUOX2-RELATED DISORDERS; genetic defect in thyroid hormonogenesis 6; TDH6
Parent terms: is a autosomal recessive disease; is a familial thyroid dyshormonogenesis
